Organism: Saccharomyces cerevisiae S288C
Source: Gene Ontology annotations
Aspect: molecular function
Evidence codes: IBA biological aspect of ancestor; IDA direct assay; IPI physical interaction; NAS non-traceable author statement

Genes annotated directly (4):
- CBC2 (nuclear cap-binding protein subunit CBC2): enables, IBA
- DCS2 (5'-(N(7)-methyl 5'-triphosphoguanosine)-(mRNA) diphosphatase): enables, IBA
- DCS1 (5'-(N(7)-methyl 5'-triphosphoguanosine)-(mRNA) diphosphatase): enables, IDA PMID:16963086; IDA PMID:22985415; IBA
- CDC33 (translation initiation factor eIF4E): enables, IBA

Complexes and other annotated entities (4):
- Eukaryotic translation initiation factor 4F complex, variant TIF4631: enables, NAS PMID:14675538
- DCS1 decapping scavenger complex: enables, IDA PMID:22985415
- Eukaryotic translation initiation factor 4F complex, variant TIF4632: enables, NAS PMID:14675538
- Nuclear cap-binding complex: enables, IPI PMID:8811086

GO term: RNA 7-methylguanosine cap binding
Binding to a 7-methylguanosine group added cotranscriptionally to the 5' end of RNA molecules transcribed by polymerase II.
Identifier: GO:0000340
Synonyms: RNA m7G cap binding
Parent terms: is a RNA cap binding
